Organism: Homo sapiens
Source: Enrichr library Rummagene signatures
Set type: gene sets mined from supplementary tables of open-access papers
Resource: https://rummagene.com/

Labelled up (89):
- SMAP1 (small ArfGAP 1)
- RTN4 (reticulon 4)
- ELOVL1 (ELOVL fatty acid elongase 1)
- DDN (dendrin)
- PPP1R10 (protein phosphatase 1 regulatory subunit 10)
- RERE (arginine-glutamic acid dipeptide repeats)
- FGF9 (fibroblast growth factor 9)
- PTPRJ (protein tyrosine phosphatase receptor type J)
- TTC9 (tetratricopeptide repeat domain 9)
- DAAM1 (dishevelled associated activator of morphogenesis 1)
- UCK2 (uridine-cytidine kinase 2)
- PCDH10 (protocadherin 10)
- LRIG1 (leucine rich repeats and immunoglobulin like domains 1)
- TMEM184B (transmembrane protein 184B)
- BSN (bassoon presynaptic cytomatrix protein)
- STARD4 (StAR related lipid transfer domain containing 4)
- FAM222B (family with sequence similarity 222 member B)
- NPR3 (natriuretic peptide receptor 3)
- LARP1 (La ribonucleoprotein 1, translational regulator)
- NUCLEOLIN (nucleolin multifunctional protein)
- PABPC3 (poly(A) binding protein cytoplasmic 3)
- FGD5 (FYVE, RhoGEF and PH domain containing 5)
- S1PR2 (sphingosine-1-phosphate receptor 2)
- EZH1 (enhancer of zeste 1 polycomb repressive complex 2 subunit)
- SEC61A1 (SEC61 translocon subunit alpha 1)
- NDST2 (N-deacetylase and N-sulfotransferase 2)
- COA5 (cytochrome c oxidase assembly factor 5)
- VPS13D (vacuolar protein sorting 13 homolog D)
- KIF5B (kinesin family member 5B)
- MICOS10-NBL1 (MICOS10-NBL1 readthrough)
- DNAJB4 (DnaJ heat shock protein family (Hsp40) member B4)
- KDM2A (lysine demethylase 2A)
- IPO7 (importin 7)
- RHOC (ras homolog family member C)
- DNAJC5 (DnaJ heat shock protein family (Hsp40) member C5)
- UBTF (upstream binding transcription factor)
- TRAF6 (TNF receptor associated factor 6)
- MFAP2 (microfibril associated protein 2)
- ATP2B1 (ATPase plasma membrane Ca2+ transporting 1)
- AKAP13 (A-kinase anchoring protein 13)
- WDR55 (WD repeat domain 55)
- KCNK10 (potassium two pore domain channel subfamily K member 10)
- TLL1 (tolloid like 1)
- SMG1 (SMG1 nonsense mediated mRNA decay associated PI3K related kinase)
- NCKAP1 (NCK associated protein 1)
- IPPK (inositol-pentakisphosphate 2-kinase)
- EPC2 (enhancer of polycomb 2)
- AMMECR1 (AMMECR nuclear protein 1)
- PIK3CB (phosphatidylinositol-4,5-bisphosphate 3-kinase catalytic subunit beta)
- IL6ST (interleukin 6 cytokine family signal transducer)
- ZC3H4 (zinc finger CCCH-type containing 4)
- TMEM11 (transmembrane protein 11)
- NDST1 (N-deacetylase and N-sulfotransferase 1)
- LRRC59 (leucine rich repeat containing 59)
- HNRNPA0 (heterogeneous nuclear ribonucleoprotein A0)
- SFT2D2 (SFT2 domain containing 2)
- KPNA3 (karyopherin subunit alpha 3)
- SYVN1 (synoviolin 1)
- ARHGAP5 (Rho GTPase activating protein 5)
- ASB6 (ankyrin repeat and SOCS box containing 6)
- RBM15B (RNA binding motif protein 15B)
- GOLPH3L (golgi phosphoprotein 3 like)
- ZDHHC18 (zDHHC palmitoyltransferase 18)
- PABPC1 (poly(A) binding protein cytoplasmic 1)
- RAB5B (RAB5B, member RAS oncogene family)
- FMNL3 (formin like 3)
- TTC39C (tetratricopeptide repeat domain 39C)
- SLC7A6 (solute carrier family 7 member 6)
- NBL1 (NBL1, DAN family BMP antagonist)
- ITGA6 (integrin subunit alpha 6)
- PEAK1 (pseudopodium enriched atypical kinase 1)
- RFX5 (regulatory factor X5)
- ADAM10 (ADAM metallopeptidase domain 10)
- E2F3 (E2F transcription factor 3)
- SLC35F6 (solute carrier family 35 member F6)
- TEAD1 (TEA domain transcription factor 1)
- ATP1B2 (ATPase Na+/K+ transporting subunit beta 2)
- ANKFY1 (ankyrin repeat and FYVE domain containing 1)
- RAP1B (RAP1B, member of RAS oncogene family)
- REV3L (REV3 like, DNA directed polymerase zeta catalytic subunit)
- C1GALT1 (core 1 synthase, glycoprotein-N-acetylgalactosamine 3-beta-galactosyltransferase 1)
- MOB3B (MOB kinase activator 3B)
- PRKCE (protein kinase C epsilon)
- CHST14 (carbohydrate sulfotransferase 14)
- SSR3 (signal sequence receptor subunit 3)
- RAP1BL (RAP1B like (pseudogene))
- CIC (capicua transcriptional repressor)
- HNRNPUL2 (heterogeneous nuclear ribonucleoprotein U like 2)
- SYN1 (synapsin I)

Set: PMC7566571-supp 075176.120 Supplemental Tables.xlsx-Supplemental Table S9-Predicted And Up In KO Mice
Study: PMC7566571
